Relations of Homo sapiens PELI2 in MSigDB transcription factor motif sets, through Pathway Commons

PELI2 has its expression controlled by ALX1; ATF2; ATP12A; E2F1; FOXA2; FOXC1; FOXD1; FOXF2; FOXJ1; FOXO1; FOXO3; FOXO4; GATA1; GTF2A1; GTF2A2; HLF; MEIS1; MYOD1; NFIL3; PDX1; SOX5; SOX9; SRF; SRY; STAT5A.
PELI2 has its expression controlled by STAT6; TEF; TRAF4; VSX1; ZHX2.